Organism: Caenorhabditis elegans
Source: Gene Ontology annotations
Aspect: molecular function
Evidence codes: IBA biological aspect of ancestor; IEA electronic annotation; IMP mutant phenotype

Genes annotated directly (2):
- evl-14 (Cnd1 domain-containing protein): enables, IBA
- wapl-1 (WAPL domain-containing protein;Wings apart-like protein homolog 1): enables, IMP PMID:26841696; IEA

GO term: cohesin unloader activity
Facilitating a conformational change to unload a cohesin complex from sister chromatids.
Identifier: GO:0140670
Synonyms: cohesin unloading activity
Parent terms: is a catalytic activity, acting on DNA
